# Extl2

Organism: Mus musculus
Source: miEAA, miRTarBase mature

microRNAs (3):
mmu-miR-17-5p mmu-miR-223-3p mmu-miR-24-3p
